# ZNF799 (zinc finger protein 799)

Organism: Homo sapiens
Source: ChEA3 tissue library, skin
Content: genes co-expressed with the factor in samples of this tissue

Co-expressed genes (300):
BCL2L14, ZNF383, MAP3K15, HCAR1, ZBTB8B, MYH7B, CATSPERG, OR7D2, ZNF891, TMEM236, HRG, RP4-701O16.5, TRIM73, RP11-111M22.2, ZNF774, CTB-134H23.3, SULT1C2, SSTR2, DDX25, LRRC74B, ACSL6, PTGR2, SLC28A2, COX6B2, USHBP1,
C5AR2, ZNF99, ZNF793, ZNF443, TMEM213, PLEKHD1, ZNF713, CCL16, CDH7, C8orf44, GUSBP3, IMPG2, SLC13A5, FN3K, ZNF554, SAG, PCDHB11, SMIM31, GFI1B, ZNF506, IDO2, MOBP, RP11-307A17.2, GSG1, OLA1P2,
OPRD1, KLB, PTGES3L, FRRS1L, LINC02210, LYRM7, RP11-15G8.1, C6orf141, SPIRE2, FAM9C, SLC35E3, CA5A, NKAP, RHBG, IAPP, AP4S1, RYR3, MOGAT3, ADAM29, LRRC2, RP11-583F2.1, RP11-507M3.1, HOGA1, MCF2L2, SEPTIN14,
ZNF610, ZNF556, LAT2, RP5-859M6.1, GIMAP1, RSKR, CTD-2540L5.9, MRPS17P1, CD300LG, CFAP74, SIGLEC10, FER1L5, RNFT2, CDKL5, SCAI, PIAS2, ZNF566, RP5-961K14.2, ZNF829, RPS6KA5, LRRD1, PDE4C, RP5-1000K24.2, OLA1P3, SV2C,
CRPPA, TMEM220, INPP5B, SULT1C4, STRC, CRX, HYKK, SLC25A16, RASGRP3, FAM221A, HAMP, CCDC27, TCF23, RP11-515E23.1, XKR4, KIR3DX1, SRP19, CHST12, SNAPC3, ZNF19, ZNF726, CTD-2521M24.4, ZNF844, PLCE1, ZBTB25,
SYT17, F2RL3, PKD2L2, ZC3H8, TMEM68, SAR1B, RP11-169L17.3, PRR19, ZBTB8A, KB-1980E6.2, FFAR2, TOGARAM2, C9orf85, IYD, HIF3A, GEMIN6, TPTE2P2, CHRNA7, ZBTB3, NEK5, GTF2IRD2, UPB1, NCMAP, ZNF382, ST8SIA5,
COX18, SLC35A3, KCNA7, OAZ3, ZNF519, CROCCP3, GP2, DACT3, ATP6AP1L, ADGRD2, GPR37L1, RAB2B, ABHD18, CTCFL, CTC-559E9.9, TRAPPC2, ZNF431, RBMS3, ZFP14, TMEM116, SLC24A2, PDZD7, CTRC, RP11-484L7.1, EFCAB12,
GNAI3, BKGD, ANKRD62, UNC13C, NPFFR1, SGSM1, TIPE1, SLC36A2, CFAP221, PPIL3, SLC52A1, MPLKIP, RP1L1, CNR2, TSLIG3C, LILRA6, ATP1A4, ZNF347, RP11-480G7.2, GABRG3, GALR1, FAM227A, AC000367.1, SLC14A2, OR7E94P,
GTF2IRD2B, TMEM130, ACBD7, MORN3, EFCAB11, WDR17, E2F3P2, HDIP1, ZNF283, PPP1R27, AC074141.3, RBM20, AC129778.2, ZDHHC24, CDH12, ZNF766, SENP7, ZNF674, RP11-229P13.2, NIBAN3, ZNF101, ZNF157, ZNF570, SCAND2P, CACNA1D,
PRORSD1P, AP3B2, RP1-34L19.1, BTBD7, SLC9A4, TM2D1, PPP5D1P, CCNB3P1, HYCC2, MEFV, CD33, COL28A1, ZNF490, THAP5, FAM186A, RP11-809N15.3, CDC20B, ZNF345, CFAP97D1, YAF2, DNAJB7, CEP43, DYNAP, SLC60A2, CFAP92,
TMEM144, EPHA10, DYNC2LI1, RP11-477E3.2, SMIM8, RP11-570L14.1, RP11-551L14.4, CACNG8, EVI5, ZNF320, ZNF639, FCAR, EYS, RNF125, MTHFD2L, CABP4, PDE6A, PTCHD1, IZUMO2, AGBL4, ACSM2B, NLRP12, LINC02898, ZNF169, KIAA2012,
MGAT4C, AC009784.4, LIPI, RPLP0P2, GPALPP1, SLC26A8, ZC3H10, CD22, STYX, SERPINA10, MDS2, KLHL33, DRAXIN, TAT, CLNK, AKR1D1, GHR, RP11-286N22.8, TTC16, TMC2, RBFOX3, ACTR3B, TMEM266, ZNF969P, SIM2
